GO term: AV node cell to bundle of His cell communication by electrical coupling
Species: Gallus gallus
Database: Gene Ontology annotations
Description: The process that mediates signaling interactions between an AV node cardiomyocyte and a bundle of His cardiac muscle cell by transfer of current between their adjacent cytoplasms via intercellular protein channels.
Identifier: GO:0086053
Synonyms: atrioventricular node cell to bundle of His cell communication by electrical coupling
Parent terms: is a cell communication by electrical coupling involved in cardiac conduction; is a AV node cell to bundle of His cell communication
Aspect: biological process
Evidence codes: IEA electronic annotation

Genes annotated directly (2):
- GJC3 (gap junction protein gamma 3): involved in, IEA
- GJA5 (gap junction protein alpha 5): involved in, IEA
